Organism: Danio rerio
Source: Gene Ontology annotations
Aspect: cellular component
Evidence codes: IBA biological aspect of ancestor; IEA electronic annotation

Genes annotated directly (2):
- cep164 (centrosomal protein 164): part of, IEA
- cep89 (centrosomal protein 89): part of, IBA

GO term: ciliary transition fiber
A nine-bladed, propeller-like protein complex that links the distal end of the basal body and the cilium to the plasma membrane. Functions in protein sorting and gating (i.e. active and passive transport of proteins in and out of the cilium).
Identifier: GO:0097539
Synonyms: cilial transition fiber; cilial transition fibre; ciliary transition fibre; cilium transition fiber; cilium transition fibre
Parent terms: is a intracellular protein-containing complex; part of cilium
